triacylglycerol biosynthesis
Saccharomyces cerevisiae, YeastCyc, ConsensusPathDB

Genes (10):
- GPT2 (bifunctional glycerol-3-phosphate/glycerone-phosphate O-acyltransferase GPT2)
- SLC1 (1-acylglycerol-3-phosphate O-acyltransferase SLC1)
- SCT1 (bifunctional glycerol-3-phosphate/glycerone-phosphate O-acyltransferase SCT1)
- PAH1 (phosphatidate phosphatase PAH1)
- DGK1 (diacylglycerol kinase)
- LPP1 (phosphatidate phosphatase LPP1)
- LRO1 (phospholipid:diacylglycerol acyltransferase)
- TAZ1 (lysophosphatidylcholine acyltransferase)
- DGA1 (diacylglycerol O-acyltransferase)
- DPP1 (bifunctional diacylglycerol diphosphate phosphatase/phosphatidate phosphatase)
